Organism: Xenopus laevis
Source: Alliance of Genome Resources disease annotations
Evidence codes: IEA electronic annotation

Associated genes (8):
- lmna.S (lamin A/C S homeolog): implicated via orthology, IEA based on LMNA (Hsa)
- gh1.S (growth hormone 1 S homeolog): implicated via orthology, IEA based on GH1 (Hsa)
- pold1.L (polymerase (DNA directed), delta 1, catalytic subunit L homeolog): implicated via orthology, IEA based on POLD1 (Hsa)
- lmna.L (lamin A/C L homeolog): implicated via orthology, IEA based on LMNA (Hsa)
- mtx2.S (metaxin 2 S homeolog): implicated via orthology, IEA based on MTX2 (Hsa)
- pdgfrb.S (platelet-derived growth factor receptor, beta polypeptide S homeolog): implicated via orthology, IEA based on PDGFRB (Hsa)
- mtx2.L (metaxin 2 L homeolog): implicated via orthology, IEA based on MTX2 (Hsa)
- gh1.L (growth hormone 1 L homeolog): implicated via orthology, IEA based on GH1 (Hsa)

Further genes annotated to more specific terms (6):
banf1.S, slc25a24.S, banf1.L, polr3a.L, sprtn.S, slc25a24.L

Disease: progeria
A progeroid syndrome characterized by extreme short stature, low body weight, early loss of hair, lipodystrophy, scleroderma, decreased joint mobility, osteolysis, and facial features that resemble aged persons that has material basis in mutation in the LMNA gene on chromosome 1q22.
Identifier: DOID:3911
Synonyms: HGPS; Hutchinson-Gilford disease; Hutchinson-Gilford progeria syndrome; Hutchinson-Gilford Progeria Syndromes; Hutchinson-Gilford syndrome
Parent terms: is a autosomal dominant disease; is a progeroid syndrome; is a inherited metabolic disorder; is a Premature Aging; is a Laminopathies
Child terms with annotated genes: Fontaine progeroid syndrome (2); Wiedemann-Rautenstrauch syndrome (1); Ruijs-Aalfs syndrome (1); Progeria Syndrome, Childhood-Onset (2)
